Organism: Saccharomyces cerevisiae S288C
Source: Gene Ontology annotations
Aspect: biological process
Evidence codes: IDA direct assay; IMP mutant phenotype

Genes annotated directly (1):
- CIT1 (citrate (Si)-synthase CIT1): involved in, IDA PMID:17570335; IMP PMID:17570335

GO term: acetyl-CoA catabolic process
The chemical reactions and pathways resulting in the breakdown of acetyl-CoA, a derivative of coenzyme A in which the sulfhydryl group is acetylated.
Identifier: GO:0046356
Synonyms: acetyl-CoA breakdown; acetyl-CoA catabolism; acetyl-CoA degradation
Parent terms: is a acetyl-CoA metabolic process; is a sulfur compound catabolic process; is a purine-containing compound catabolic process; is a nucleoside phosphate catabolic process
